Organism: Homo sapiens
Source: miEAA, miRPathDB GO Biological process mature

microRNAs (28):
- hsa-miR-34a-5p
- hsa-miR-451a
- hsa-miR-182-5p
- hsa-miR-139-5p
- hsa-miR-34c-5p
- hsa-miR-133b
- hsa-miR-422a
- hsa-miR-892b
- hsa-miR-708-5p
- hsa-miR-29b-3p
- hsa-miR-143-3p
- hsa-miR-34b-5p
- hsa-miR-153-3p
- hsa-miR-138-5p
- hsa-miR-29c-3p
- hsa-miR-181a-5p
- hsa-miR-200c-3p
- hsa-miR-205-5p
- hsa-miR-135a-5p
- hsa-miR-148a-3p
- hsa-miR-223-3p
- hsa-miR-29a-3p
- hsa-miR-17-5p
- hsa-miR-196b-5p
- hsa-miR-203a-3p
- hsa-miR-125a-5p
- hsa-miR-184
- hsa-miR-126-3p

microRNA set: anoikis
